Set: blymphoid
Species: Homo sapiens
Database: Harmonizome dataset GeneRIF Biological Term Annotations
Set type: biological term
Association: gene-biological term associations from literature-supported statements describing functions of genes
Measurement: association by literature curation

Genes (9):
BCL11A, BLK, BLNK, CD19, CD40, CD99, CENPM, FCGR3A, PDE4B
